Organism: Mus musculus
Source: ChIP-Atlas target genes
Method: ChIP-seq peaks within 1 kb of the transcription start site, averaged over public experiments; at most 1,000 genes are listed

Genes ranked by mean peak score (815):
Zfp64, Ankrd10, Lingo2, Lgals12, P2rx4, Gng13, Sult1d1, Pop5, Myt1, Asmt, Snx10, Usp20, BC005624, Ikbkg, Sybu, Kdm3a, Gadl1, Syt16, Prkab1, Herpud2, Mvb12b, Pbx2, Faah, Apba2, Cd55,
Mettl23, Cep295, Emx2, Rell1, Cntn4, Fam217a, Plekhm1, Clgn, Fam8a1, Slc14a2, Glcci1, Ell3, Cfap91, Kctd16, Pth2, Spata25, Ptms, Umodl1, Zfp386, Cfap20, Zfp317, Jaml, Mbnl2, Rapgef1, Gpsm1,
Abi2, Calm1, Cab39l, Morc2a, Cdhr1, Kcnk10, Kif3c, Acbd7, Ndfip1, Pkd1, Nin, Spcs1, Glt8d1, Polr3g, Uncx, Chn1, Rufy3, Clip4, Oasl1, Hlcs, Eci3, Tmem259, Triqk, Ldb1, Eno1,
Tmem183a, Cadm1, Scaf8, 1700012B09Rik, Slc31a1, Fkbp15, Tmem9b, Sgk1, Trmt61a, Tmem94, Slc31a2, Cnga4, Rcan1, Msx2, Bsdc1, Hnrnpf, Dab2ip, Ubash3b, Zfp595, Nol4, Odad4, Cep126, Anxa5, 1810062G17Rik, H2ac19,
Dusp23, Ppm1k, Dpf3, Osbpl2, Galnt15, Klhdc8b, Ccdc71, Arap2, Atp5mc1, Hint1, Ankrd40, Nr6a1, Mmgt1, Pacsin3, Emc7, Tssc4, Prkg1, Zfhx4, Txn1, Ddx5, Cep95, Zfp473, Vrk3, Schip1, Hnrnpc,
Mgat4a, Rcor1, Slc29a1, Rbms1, Prkacb, Trpm4, Stt3a, Chd9, Scaper, Zfp408, Dnajb9, Tdrkh, Jazf1, Asb7, H4c17, Hexim2, Fam149a, Anapc15, Nrp1, Ptgr2, Shroom3, Kat6b, Atosa, Ppm1b, Zfand6,
Ubr2, Wdfy1, Kmt5c, Gramd1b, Cytip, Klhl24, Slc39a13, Mcf2l, Tsc22d1, Ppfibp1, Scnn1a, Ppme1, C2cd3, Dpy19l3, Rab37, Gtpbp1, Mta3, Dennd11, Zfp385b, Tmem74bos, Hjurp, A730008H23Rik, Tulp3, Tcerg1, Kmt5a,
Ak1, Ctif, Cenpc1, Riok3, Mrpl15, Teddm2, Pou2f1, Asic1, Cdk19, Adamdec1, Mslnl, Eef1a2, Dazap2, Abcd2, Kcnip4, Dph5, Itprid2, Spns2, Dusp1, Plekha6, Eef1akmt1, Alkbh5, Lmo1, Eps8l1, Lysmd2,
Ergic2, Slc1a1, Mcrs1, Rbm25, Fam185a, Ccdc146, Hddc3, Brpf1, Kat14, Ipmk, Hmg20b, Neu1, Msn, Uvrag, Egf, Zfp869, Arhgdig, Mss51, Rlf, Nppa, C1ql1, Agfg1, Zfp239, Miip, Fv1,
Lnx1, Ctdp1, Dph1, Hdac4, Rufy2, Mob3a, Izumo4, Pkm, Phip, Epha5, Lmo3, Cs, Cd55b, Spcs3, Rnf32, Knl1, Jund, Tex44, Zfand2a, Fkbp14, Elf2, Kmt2a, Atxn2l, Diaph2, Ebf1,
Add2, Fam117a, Ubqln1, A930018P22Rik, Cep170, Tmem167b, Tpd52l2, Mdga1, Retreg1, Evi5l, Lrrc74a, Slain1, Slc25a20, Leprot, Acsl6, Pcnx4, Syt14, H4c18, Diaph1, Pcbd1, Pmepa1, Ppp2r5a, Cstf2t, Hmga1b, Hmga1,
Pus1, Trim36, Rap1gap2, Elf1, Lrp6, Brd3, Rnase11, Nrxn1, Prr14, Nhsl3, Vmn2r4, Tex22, Sgms2, Chga, Srsf7, Psmd8, Fam89a, Nucb2, Nkiras2, Pon2, Prpf18, Sgip1, Opa3, Hrct1, Polr2a,
Borcs7, Usp1, Kcns3, Tmem87b, Unc13b, Cox20, Cpb2, Sgce, Peg10, Pard3, Dyrk1b, Rad54l, Cep120, Ino80c, Slc5a10, Clpb, Purb, Ssh2, Rgs9, Or1i2, Snx17, Eif2b4, Lmbrd1, Sec16a, Rnf43,
Myl6, Ctxn3, Eva1c, Rad21, Clcn3, Aunip, Edrf1, Zfand3, Ap2a1, Ubqln4, Lamtor2, Fbxo46, Cbll1, Slc26a7, Atp5f1b, Cpeb2, Sik3, Pafah1b2, Proser3, Hspb6, Tnrc18, Tmx2, Med19, Mbnl1, Sytl2,
Sorbs2, Gprc5c, Vsir, Sae1, Il10rb, Efcab5, Spata1, Gng5, Pef1, Zcwpw1, Mepce, H2bc4, H2ac6, Imp4, Vma22, Tbc1d10b, Mylpf, Dhx16, Mb21d2, Myo5a, Kcnmb3, Eef1akmt2, Trim24, Ripor3, C2cd5,
Pcdh10, Elof1, Zfp93, Rasl11a, Prorp, Plppr2, Cenpi, Ypel5, Ptpn13, Eml1, Mon1b, Camk2a, Tesk2, Pip5k1c, Fam181b, Tada2b, Cfap184, Larp4, Skic3, Arsk, Telo2, Cyld, Cnot3, Cenpb, Nod2,
1700008O03Rik, Stmn4, Ndrg3, Rsph4a, Irs2, Celsr3, Os9, Marchf6, Nlk, Agfg2, Cic, Abhd3, Sptlc2, Epha7, Crebzf, Kirrel2, Rfx1, Banp, Shisal1, Negr1, Exoc3l2, Cryzl2, Spryd4, Rlig1, S100a5,
Arl13b, Zfp608, Ubxn6, Hdgfl2, Gnl3l, Rdh11, Itfg2, Dnah9, Trim66, Lrrc23, Igsf3, Heatr1, Rab11fip1, Pet117, Fetub, Gmeb2, Tex29, H2al1n, Slc27a1, Rbm42, Gpm6b, Elavl4, Tmc5, Selenos, Ndufs8,
Cox4i2, Sh3bgrl2, Nap1l1, Cks2, Smurf2, Zbtb20, Setd1b, Kiz, Icam5, Sel1l, Zfp524, Togaram2, Tmub2, Pdp1, Fiz1, Pard6b, Ttc9b, Uhrf2, Pdia4, Sorbs1, Dusp4, Ccdc107, Vangl2, Scml4, Gnai3,
Dmxl2, Tspyl5, Tanc1, Sowaha, Stat2, Srsf6, Stk11ip, Cfap44, Thra, Snd1, Slc25a44, Rcc2, Nipal3, Snrk, Otop3, Abcb8, 2900026A02Rik, Tomm40, Pcdhb1, Rfx4, Clasp2, Lin37, Rtp1, Fxyd2, Pagr1a,
Khsrp, Uba2, Pym1, Slc25a25, Casp8ap2, Map3k3, Spata6l, Arl4a, Zbtb10, Palb2, Dctn5, Ccdc170, Trafd1, Smarcd2, Atp6v0a2, Zfp97, Supt4a, Rps6ka2, Twf1, Hfe, Sec14l1, Arap1, Rpl10, Glce, Sacs,
Zfp78, Tnrc6a, Sertad2, Kif6, Pdxdc1, Mpv17l, Cnr1, Calu, Tut1, Slc24a4, Ascl3, Qsox2, Pigf, Cript, Ttc23, Mettl2, Pck2, Ocln, Lyplal1, Cabyr, Syt1, Qser1, Meig1, Zfp978, Apobec2,
Prkag2, Mvd, Gpr180, Txndc11, Nfatc1, Dact3, Mtss2, Gm51425, Polr3e, Spmip6, Sox4, Acvr2b, Gap43, Dym, Mettl14, Klf6, Dhx30, Bcl11a, Hspa14, Cdnf, Mettl17, Tmem260, Loxl4, Osbp, Poc1b,
Gm38396, Gatad2b, Btbd8, Lrif1, Trpc2, Nf1, Cabcoco1, Lyrm9, Rps26, Neurl4, 2810408A11Rik, Sspn, Snx8, Mterf2, Capsl, Ddx3x, Rexo1, Pacrgl, Snrpb, Erich6, Bbs7, Snapc5, Sesn1, Grk6, Cfap69,
Kat7, Ube4a, Tshz2, Neu2, Sptbn4, Rhbdd1, Esyt1, D930020B18Rik, Ranbp9, Angel2, Add3, Map1s, Tnik, Thoc6, Ints6, Hcfc1r1, Lrp10, Kazald1, Gm6712, Zfp750, Sh3bgrl, Ppp6r3, Glt28d2, Esrra, Morf4l2,
Ehd1, Dcaf15, Tssk6, Pnn, Phlda1, Ndufa13, Rps29, Tysnd1, Syp, Trip12, Fbxo36, Zbtb3, Rnf5, Adnp, Sec23a, Nucks1, Zbed4, Serpini1, Rnf26, Pdcd10, Nub1, Lgals3bp, Ift88, Chchd3, Mthfd1l,
Rab11a, Sox30, Pum2, Mlana, Manea, Cnppd1, Polr1has, Polr1h, Tmem220, Mlf2, Gm12258, Actl6a, Bbs2, Tff2, Eola1, Bspry, Tshz1, Snx19, Setd3, Scd2, Nsrp1, Ccnk, Ccdc177, Rmnd5a, Pde1c,
Nme7, Blzf1, Wee1, Ptprr, Nsun7, Gna12, Fam221a, Ppp2cb, Med16, Uqcrq, Marcks, Celf2, Serpine2, Lipe, Map9, Kctd7, Ppfia2, Spag9, Rassf7, Myo1b, Mvb12a, H2-T22, Gm6034, Sh3gl1, Nudt18,
Chmp1b, Sipa1l1, Rdx, Lama3, Fbrs, Foxk1, Eml5, Dennd4a, Pick1, F11r, Adamts17, Rnft1, Amer2, Xndc1, Rnf121, Tmem144, Rnf20, Ckap2, Rnf169, Ptcd3, Psmd12, Polr1a, Phb1, Hmgb2, Gse1,
Gm5165, Cnrip1, Rras, Rab40c, Slc25a12, Cdv3, Myt1l, Zfp207, Syt4, Phc2, Tle4, Fezf1, Zfp260, Timm10, Sfxn2, Gas2, Fkbp9, D3Ertd751e, Arl3, Art1, Ppp1r2, Gosr1, Cflar, Hsd17b2, Ensa,
Alg14, Pfdn4, Tmem138, Eloc, Dnah6, Cyb561a3, Ppa1, Bahcc1, Tmem256, Nt5c2, Nlgn2, Mif, Slc67a2, Etv5, Atp5mg, Wasf2, Poc5, Pdxk, Atg4c, Pcmtd2, Zfyve21, Xrcc3, Zranb3, R3hdm1, Mdh1,
Hes5, Enah, Mdc1, Sfi1, Aldh9a1, Lrch4, Dnai3, Ric8b, Elmod1, Acbd5, Tcf7l2, Serinc3, Pla2g15, Cdk15, Gpr108, Alms1, Dad1, Abhd4, Ywhaq, Commd4, Osbpl3, Zbtb7b, Prps1, Rps5, Lemd1,
Kmt5b, Lpin2, Fmc1, Zfp609, Hbp1, Sesn3, Mpc2, Dcaf6, Tspan14, Zfp143, Rbm15, Ankmy1, Foxg1, Nfia, Enc1

Factor: Lhx2 (LIM homeobox protein 2)
